Organism: Homo sapiens
Source: Gene Ontology annotations
Aspect: molecular function
Evidence codes: IDA direct assay; IEA electronic annotation

Genes annotated directly (1):
- RHAG (Rh associated glycoprotein): enables, IDA PMID:15856280; IEA

Further genes annotated to more specific terms (1):
AQP8

GO term: methylammonium transmembrane transporter activity
Enables directed movement of methylammonium, CH3NH2, from one side of a membrane to the other.
Identifier: GO:0015200
Parent terms: is a amine transmembrane transporter activity
Child terms with annotated genes: methylammonium channel activity (1)
